Organism: Mus musculus
Source: miEAA, miRTarBase mature

microRNAs (7):
- mmu-miR-24-3p
- mmu-miR-134-5p
- mmu-miR-466d-5p
- mmu-miR-466k
- mmu-miR-466i-5p
- mmu-miR-466l-5p
- mmu-miR-301b-3p

microRNA set: Lrtm2
